Gene set: PMC7532093 F9
Species: Homo sapiens
Database: Enrichr library PFOCR Pathways 2023
Study: PMC7532093
Set type: genes read from a pathway figure of a published paper
Resource: https://pfocr.wikipathways.org/

Genes (36):
ACTC1, AGO4, ANK3, APH1B, CASP3, CEBPA, CKS2, CXCL12, EREG, FER, FKBP4, FMN1, KMT2A, LDHA, MCFD2, MED29, MLLT3, MSL2, MTA2, NMNAT2, NSF, PARN, PLAG1, POLI, RFC1,
SEC22A, SEC22C, SMC1A, SRSF1, SSH2, STX6, TP63, TRP63, VCL, VPS35, YKT6
